Organism: Homo sapiens
Source: Harmonizome dataset GeneRIF Biological Term Annotations
Set type: biological term
Association: gene-biological term associations from literature-supported statements describing functions of genes
Measurement: association by literature curation

Genes (140):
- CYP19A1 (cytochrome P450 family 19 subfamily A member 1)
- CD40LG (CD40 ligand)
- ENG (endoglin)
- UCP2 (uncoupling protein 2)
- SLC2A4 (solute carrier family 2 member 4)
- ADIPOQ (adiponectin, C1Q and collagen domain containing)
- CCN1 (cellular communication network factor 1)
- SLC30A8 (solute carrier family 30 member 8)
- NPPB (natriuretic peptide B)
- FEM1A (fem-1 homolog A)
- RBP4 (retinol binding protein 4)
- LPP (LIM domain containing preferred translocation partner in lipoma)
- IGFBP1 (insulin like growth factor binding protein 1)
- APOB (apolipoprotein B)
- MMP9 (matrix metallopeptidase 9)
- INS (insulin)
- NRIP1 (nuclear receptor interacting protein 1)
- LHCGR (luteinizing hormone/choriogonadotropin receptor)
- INHBB (inhibin subunit beta B)
- GATA6 (GATA binding protein 6)
- FSHR (follicle stimulating hormone receptor)
- CCK (cholecystokinin)
- ESR1 (estrogen receptor 1)
- PIK3R1 (phosphoinositide-3-kinase regulatory subunit 1)
- VCAM1 (vascular cell adhesion molecule 1)
- ADIPOR1 (adiponectin receptor 1)
- H6PD (hexose-6-phosphate dehydrogenase/glucose 1-dehydrogenase)
- IL18 (interleukin 18)
- PTX3 (pentraxin 3)
- SRD5A2 (steroid 5 alpha-reductase 2)
- MTHFR (methylenetetrahydrofolate reductase)
- CYP1A1 (cytochrome P450 family 1 subfamily A member 1)
- RAD54B (RAD54 homolog B)
- INHBC (inhibin subunit beta C)
- NFIC (nuclear factor I C)
- SERPINE1 (serpin family E member 1)
- HDAC3 (histone deacetylase 3)
- IRS1 (insulin receptor substrate 1)
- GDF9 (growth differentiation factor 9)
- MMP8 (matrix metallopeptidase 8)
- ITLN1 (intelectin 1)
- PPARG (peroxisome proliferator activated receptor gamma)
- INHA (inhibin subunit alpha)
- PYY (peptide YY)
- MMP2 (matrix metallopeptidase 2)
- RUNX2 (RUNX family transcription factor 2)
- LEPQTL1 (Leptin, serum levels of)
- ESR2 (estrogen receptor 2)
- HSD11B1 (hydroxysteroid 11-beta dehydrogenase 1)
- AR (androgen receptor)
- HMOX1 (heme oxygenase 1)
- PPARGC1A (PPARG coactivator 1 alpha)
- FEM1B (fem-1 homolog B)
- PNPLA2 (patatin like domain 2, triacylglycerol lipase)
- ITGAX (integrin subunit alpha X)
- GHRL (ghrelin and obestatin prepropeptide)
- IL1A (interleukin 1 alpha)
- LCN2 (lipocalin 2)
- ACVR1 (activin A receptor type 1)
- PDE8A (phosphodiesterase 8A)
- PLAT (plasminogen activator, tissue type)
- SGTA (small glutamine rich tetratricopeptide repeat co-chaperone alpha)
- HMGCR (3-hydroxy-3-methylglutaryl-CoA reductase)
- LIPE (lipase E, hormone sensitive type)
- ICAM1 (intercellular adhesion molecule 1)
- AQP8 (aquaporin 8)
- APOA1 (apolipoprotein A1)
- PEPD (peptidase D)
- LHB (luteinizing hormone subunit beta)
- LEP (leptin)
- TNFRSF11A (TNF receptor superfamily member 11a)
- EPHX1 (epoxide hydrolase 1)
- IL6R (interleukin 6 receptor)
- FST (follistatin)
- PRDX4 (peroxiredoxin 4)
- INSR (insulin receptor)
- AKR1C3 (aldo-keto reductase family 1 member C3)
- GH1 (growth hormone 1)
- LMNA (lamin A/C)
- IGF2 (insulin like growth factor 2)
- HFE (homeostatic iron regulator)
- CYP11A1 (cytochrome P450 family 11 subfamily A member 1)
- TIMP2 (TIMP metallopeptidase inhibitor 2)
- INSL3 (insulin like 3)
- HCRT (hypocretin neuropeptide precursor)
- GHR (growth hormone receptor)
- MIF (macrophage migration inhibitory factor)
- ADM (adrenomedullin)
- GAB1 (GRB2 associated binding protein 1)
- BDNF (brain derived neurotrophic factor)
- PRKAA2 (protein kinase AMP-activated catalytic subunit alpha 2)
- TGFBR3 (transforming growth factor beta receptor 3)
- KCNJ11 (potassium inwardly rectifying channel subfamily J member 11)
- BMP15 (bone morphogenetic protein 15)
- SLC22A1 (solute carrier family 22 member 1)
- GREB1 (growth regulating estrogen receptor binding 1)
- IL10 (interleukin 10)
- TCF7L2 (transcription factor 7 like 2)
- HSD17B6 (hydroxysteroid 17-beta dehydrogenase 6)
- BGLAP (bone gamma-carboxyglutamate protein)
- TIMP1 (TIMP metallopeptidase inhibitor 1)
- CAPN10 (calpain 10)
- THADA (THADA armadillo repeat containing)
- FTO (FTO alpha-ketoglutarate dependent dioxygenase)
- TNF (tumor necrosis factor)
- TRIB3 (tribbles pseudokinase 3)
- GPX3 (glutathione peroxidase 3)
- IL1RN (interleukin 1 receptor antagonist)
- NCOR1 (nuclear receptor corepressor 1)
- INHBA (inhibin subunit beta A)
- MGAM (maltase-glucoamylase)
- TNFRSF11B (TNF receptor superfamily member 11b)
- NOS3 (nitric oxide synthase 3)
- CHI3L1 (chitinase 3 like 1)
- NAMPT (nicotinamide phosphoribosyltransferase)
- CRP (C-reactive protein)
- KLK3 (kallikrein related peptidase 3)
- CYP17A1 (cytochrome P450 family 17 subfamily A member 1)
- AMH (anti-Mullerian hormone)
- IGF1 (insulin like growth factor 1)
- CCL2 (C-C motif chemokine ligand 2)
- GYS1 (glycogen synthase 1)
- SHBG (sex hormone binding globulin)
- ENPP1 (ectonucleotide pyrophosphatase/phosphodiesterase 1)
- IL6 (interleukin 6)
- FBN3 (fibrillin 3)
- IRS2 (insulin receptor substrate 2)
- CPB2 (carboxypeptidase B2)
- KISS1 (KiSS-1 metastasis suppressor)
- PON1 (paraoxonase 1)
- VEGFA (vascular endothelial growth factor A)
- MCF2L2 (MCF.2 cell line derived transforming sequence-like 2)
- ADIPOR2 (adiponectin receptor 2)
- DENND1A (DENN domain containing 1A)
- PRKAG3 (protein kinase AMP-activated non-catalytic subunit gamma 3)
- PTEN (phosphatase and tensin homolog)
- VDR (vitamin D receptor)
- RETN (resistin)
- ACE (angiotensin I converting enzyme)
- SERPINF1 (serpin family F member 1)

Set: pcos
A complex disorder characterized by infertility, HIRSUTISM; OBESITY; and various menstrual disturbances such as OLIGOMENORRHEA; AMENORRHEA; ANOVULATION. Polycystic ovary syndrome is usually associated with bilateral enlarged ovaries studded with atretic follicles, not with cysts. The term, polycystic ovary, is misleading. (Experimental Factor Ontology, EFO_0000660)
